GO term: cyclin-dependent protein serine/threonine kinase regulator activity
Species: Drosophila melanogaster
Database: Gene Ontology annotations
Description: Modulates the activity of a cyclin-dependent protein serine/threonine kinase, enzymes of the protein kinase family that are regulated through association with cyclins and other proteins.
Identifier: GO:0016538
Parent terms: is a cyclin-dependent protein kinase regulator activity
Child terms with annotated genes: cyclin-dependent protein serine/threonine kinase inhibitor activity (3); cyclin-dependent protein serine/threonine kinase activator activity (7)
Aspect: molecular function
Evidence codes: IBA biological aspect of ancestor; IDA direct assay; IEA electronic annotation; ISS sequence or structural similarity; NAS non-traceable author statement

Genes annotated directly (16):
- CG16903 (uncharacterized protein): enables, IEA; IBA
- CG40191 (uncharacterized protein): enables, IBA
- Cks30A (Cyclin-dependent kinase subunit 30A): enables, IEA
- Cks85A (Cyclin-dependent kinase subunit 85A): enables, IEA
- CycA (Cyclin A): enables, IDA PMID:1531147; NAS PMID:2564316; IBA
- CycB (Cyclin B): enables, IDA PMID:1531147; IEA; IBA
- CycB3 (Cyclin B3): enables, IEA; IBA
- CycC (Cyclin C): enables, IDA PMID:1833067; IEA; IBA
- CycD (Cyclin D): enables, IDA PMID:8610160; IBA
- CycE (Cyclin E): enables, IDA PMID:7588070; IBA
- CycG (Cyclin G): enables, IBA; ISS PMID:9778506
- CycH (Cyclin H): enables, IDA PMID:11447116; IEA; IBA
- CycJ (Cyclin J): enables, IDA PMID:8610160; IBA
- CycK (Cyclin K): enables, IEA
- CycT (Cyclin T): enables, IDA PMID:9593731; IEA
- koko (kokopelli): enables, IEA; IBA

Further genes annotated to more specific terms (6):
- Mat1 (Menage a trois 1)
- Hexim (Hexamethylene bisacetamide inducible)
- Cdk5alpha (Cdk5 activator-like protein)
- CycY (Cyclin Y)
- Wee1 (Wee1 kinase)
- dap (dacapo)
